Organism: Homo sapiens
Source: Harmonizome dataset DISEASES Text-mining Gene-Disease Association Evidence Scores
Set type: disease
Association: gene-disease associations from automated text-mining of biomedical literature
Measurement: association by text-mining

Genes (354):
CFH HTRA1 VEGFA CFB ABCA4 C2 HMCN1 CFHR3 PLEKHA1 CFHR1 EFEMP1 TIMP3 CX3CR1 C3 RHO RPE65 RAP2A LIPC CFI FLT1 PLAT ELOVL4 APOE CCL2 SKIC2
HEPH BEST1 FBLN5 SMARCA2 AGBL4 POLR2B CFHR4 NOA1 RDH8 VEGFB CD46 COL18A1 SEBOX SERPING1 ABCA1 CCR2 NELFE RLBP1 KDR MMP2 PGF SOD2 CFHR2 TLR3 RING1
CFHR5 FGF2 TRAPPC6B CRB1 CRP MARS1 CD59 MSRB2 CD55 TDRP CASP3 IL17RC AIF1 C5AR1 DIAPH2 KRT18 MMP9 CP FN1 HMOX1 COL8A1 TJP1 NLRP3 NRP1 C3AR1
TTC33 VLDLR CLDN19 NR2E3 CCR3 FTMT ERP29 PAM HS3ST4 ELANE OPN4 ICAM1 SCARB1 ACER2 ARHGEF15 PLA2G12A ELN TNMD ATP6AP2 OCLN TSPO STARD3 SLC16A8 CRX C1QTNF5
F13B GSG1L BCO2 FGF1 AKT1 CNTF B3GLCT PPP3R2 ADAMTS9 CTSD SERPINF1 PON1 CX3CL1 DHX30 CARD17P PILRA LOXL1 TXN CACNG3 KEAP1 OPTC CD34 CST3 PLPPR4 GPX1
FASLG AMD1 TENT2 CETP GSTP1 NRL SCAPER CBX6 DUSP11 CD68 CAT HIF1A ANG FKBPL CLUL1 RHOJ TNFRSF10A NFE2L2 TIMP2 VWF MBTPS1 RCVRN APOB TLR4 THEMIS
TIMP1 ARR3 HSPA4 AOC3 AHR CCN2 OSBP2 IMPG2 BCO1 GPX4 PLG PLA2G12B GPR75 LAMB4 CFP DICER1 EIF2AK3 TP53INP1 MME TF CXCL12 SIRT1 MTOR ZCWPW1 FMOD
BMP8B GCLC GPX5 PSMD1 GLB1 MMP14 DHDH XPOT MGST1 ANGPT1 VEGFC RBM39 CAPZB DSCR8 ATP6V1B2 BDH2 ANXA5 KCTD5 ANGPTL7 PRPH2 ALB GDF6 SYN3 BCL2L13 TNF
MMP3 PADI2 C5 C7 FADS1 THBS1 FILIP1L SLC22A9 CLIC6 ADIPOR1 STAT1 JUN TMEM45A SUCNR1 CRYAB SST GABBR2 RPN2 HMOX2 NXNL1 IGF2-AS CLIC1 ATF4 FTL FTH1
MAS1 GSTA3 ADGRG2 TXN2 GSTA2 GSTA4 IMPG1 TYRO3 GSTA1 CHM RSAD2 UBE2E2 RORA RIPK1 MTHFD2 SMOC2 RGR NRP2 PYDC1 COTL1 DDIT3 CLU CLDN3 PTGS2 GRK1
TMCO1 INVS NDP PRL CFD VDAC3 DDIT4 MT1M THY1 FLT4 TNXB CRYBB2 MT4 GCLM TNXA GPX3 CR1 APOBEC3A DNTT HSP90AB1 IL6 RBMS2 ABCG1 CCL11 HEYL
TGFB1 PPARG AIFM1 SON ADIPOR2 MAP4K1 TOMM20 TFR2 GSTM5 GABPB1 EPHX1 HBA1 FSCN2 PIGF F8 TLR2 QSOX1 SLC39A2 CLIC4 SLC22A7 SLC16A3 PDGFC STAT3 RNF34 AGER
HBA2 CHRNA4 ROM1 LPCAT2 MUTYH BMP4 CALB1 LRAT SYT7 RASSF3 ELOVL5 IGF1 IL17A CASP4 IGHG1 ANGPT2 SLC24A5 BEND3 BBC3 P2RX7 VSIG4 IL1B CEL C1S BACE2
GABRB2 SQSTM1 ADAM9 TGOLN2 SUCLA2 IGFALS HMGB1 ELF5 ADAMTS7 FRK SNAP91 SELE MBD2 F10 SLC7A4 DNPH1 ATIC SLC39A8 RBP4 GRIP1 UNG ITGAM SCARB2 GUCA1A ELOVL2
TAS2R38 GNAT1 PRELP AGTR1

Gene set: age related macular degeneration
A degeneration of macula and posterior pole that is characterized by a loss of vision in the center of the visual field (the macula) resulting from damage to the retina and resulting in blurring of the sharp central vision. (Human Disease Ontology, DOID_10871)
